# nuclear pore central transport channel

Organism: Bos taurus
Source: Gene Ontology annotations
Aspect: cellular component
Evidence codes: IBA biological aspect of ancestor

The central substructure of the nuclear pore complex (NPC), through which nucleocytoplasmic transport of RNAs, proteins and small molecules occurs. The central transport channel is filled with FG-nucleoporins, which form a selective barrier and provide a series of binding sites for transporter proteins. Characterized S. cerevisiae FG-nucleoporins include Nup159p, Nup145Np, Nup116p, Nup100p, Nsp1p, Nup57p, Nup49p, Nup42p, Nup53p, Nup59p/Asm4p, Nup60p and Nup1. Characterized vertebrate FG-nucleoporins include Nup214, Nup98, Nup62, Nup54, Nup58/45, NLP1, and Nup153.

Genes annotated directly: part of, IBA (4):
NUTF2 NXT2 NUP62 NXT1

Identifier: GO:0044613
Synonyms: nuclear pore central channel; nuclear pore central plug; nuclear pore transport channel
Parent terms: is a nuclear protein-containing complex; part of nuclear pore
